# FEZF2 (FEZ family zinc finger 2)

Organism: Homo sapiens
Source: ChEA3, ARCHS4 co-expression library
Content: the 300 genes whose expression follows the factor's most closely across public RNA-seq samples

Co-expressed genes (300):
RPS15AP38, LHX2, DLK1, FOXG1, RPL13, STUM, SOX1, ZFHX3, RPL17P25, EMX2, ZIC1, RACK1, EFS, GLI3, MEX3A, RPS15AP11, RPL36AP39, IL17RD, ZIC4, CDKN1C, CCDC74A, LEMD1, PRDM16, DMRTA1, CTXN1,
BOC, PPDPF, POU3F3, RPS15A, MAP6, SOX3, HES5, WNT7B, RPL36AP43, ZNF618, RPL27AP8, CNIH2, EMX1, MAB21L3, RPL17P37, CENPV, HNRNPA1P40, SP8, LENG9, HES4, RSPO1, CRB2, DPYSL4, FZD8, ZNF302,
GDF11, RPS27P14, ANO8, ISLR2, ZSCAN18, FAM171A2, SOX2, RPS27P25, RPS3AP42, NAT14, RPL17, H3P6, LHX5, MAP1B, CDH20, COL4A6, GJD2, HES6, RPS16P9, TSPAN18, AGPAT4, VPS37D, NHLH1, H3C9P, EEF1A1P41,
RPL17P20, NFIA, FZD3, DMRTA2, SPRY1, DDAH2, ZNF219, VAX1, DTX3, TMSB15A, GPC2, ZNF48, ZIC5, BEGAIN, DALRD3, BTBD17, NFATC4, ELAVL3, FAM227A, SOX12, RPL37P6, CELF5, CSRP2, NFIB, TSPAN11,
CDON, FEZF1, PTMAP5, IGF2BP2, PHF21B, SSBP3, RPSAP47, NPIPA3, SYNE2, SIX5, RARRES2P10, KLHDC8B, RPS15AP40, GHRH, ENKD1, GPM6A, RPL26, ZNF579, RPL7P9, RPL17P1, SOX11, CNTNAP2, RPS27P15, DYNLT2B, RPS15AP12,
GTF2IP1, NSG1, RPS29, EFNB1, RPS10P16, ELFN1, HSPA4, RPL7P19, RPL13P, SRGAP3, RPS24P13, SNRPFP1, PARD3, SINHCAFP3, CHD7, SAT2, RPL38P3, DMRT3, DACH1, TMEM200C, RNF122, DIO3, RPL17P26, RPL34P1, SORCS2,
LRRC4B, OTX1, RPL13AP3, RPL37A, WNT5B, RPL13P2, TTC3, EOMES, RPL17P41, CDH4, RPL34P26, OTX2, NDN, RPS24, SALL2, NPM1P40, ARMCX7P, RPL7AP73, REEP2, PGM5P2, HTATSF1P1, NUAK2, RPS3AP47, HSD11B1L, ST8SIA2,
RPL36AP10, PRRG3, RPL17P44, SMOC1, MTND3P25, CBFA2T2, H2AZ2, ZNF775, RPL37P2, PHIP, SLC2A4, RPS4XP23, NEDD8, H3P36, RPS24P17, NOVA2, ZFHX4, CHCHD6, PI4KAP2, CAMKV, SMARCA4, EPHB3, MDFI, ZFHX2, HMGB1P5,
RPS19, RPS8, METRN, RCOR2, RPL13P6, PLEKHG4B, ANKRD26, FAM171A1, IGFBP2, DYNC2I1, RPL7P27, RPL3P4, TLE4, PCGF2, RPS15AP17, CCDC34, RPS2P35, SPINK9, FOXB2, RPS24P18, PAX6, NIPSNAP1, DNMT3A, RPL13A, CCDC8,
RPS23P2, RPL6P21, EPHA4, RPL36AP51, MAGED4, DENND1A, TENM4, ZC3H8, GLI2, DISP2, LUC7L3, AUTS2, RPSAP73, NINL, TAFA5, MIDN, NKAIN1, NLGN2, IFT27, RPS20P24, RPS15AP24, RPS8P10, RPL13AP, RPL5P17, RPS8P3,
RPL34P34, HSPE1P2, RPS15AP18, RPL7AP60, RPL36AP48, CCDC177, TMEM200B, REC8, NAV1, RPS23P5, SREK1IP1, RPL36AP55, RPS7P8, RPS18, BPTF, CLIP3, BNIP3P1, RPL26P3, KLHDC8A, AFDN, LRRIQ1, RPL7P8, KIAA0408, SVBP, EEF1GP4,
AKAP9, ARK2C, RPS7P6, PTOV1, GNRHR2, CNTLN, FOXN4, RIC8B, RPS24P6, RPL6P25, RPL7AP33, GPR173, PDCD7, STAG2, MPPED2, RPL36A, RPSAP61, TUBA1A, RPSAP48, TCAF1, COL26A1, PSMC1P5, ZNF629, BRSK2, UBE2R2
